# TAL1 (TAL bHLH transcription factor 1, erythroid differentiation factor)

Organism: Homo sapiens
Source: ChEA3 tissue library, lymphatic
Content: genes co-expressed with the factor in samples of this tissue

Co-expressed genes (300):
TEK, EPHB4, TIE1, FLT4, PPFIBP1, SHE, ACVRL1, FZD9, MMRN1, ST6GALNAC3, MYH10, KBTBD11, SH3BGRL2, GALNT18, GJA1, LAMA4, UNGP3, AFAP1L1, TLL1, THBS1, DOCK9, CYP2AC1P, ZNF521, GCOM1, PIEZO2,
GNAT3, PALD1, TSPAN12, COL4A1, LRCH2, TFPI, COL4A2, KLHL4, GNG12, SLC5A4, TIPE3, GNG11, RELN, SPHK1, LDB2, PKHD1L1, VWF, HSD3BP5, MOV10L1, ITGB3, SPTBN1, CTDSPL, LYPD6, YES1, FZD4,
TFF3, CRISP2, KCNIP1, SH3TC2, GIMAP8, NECTIN3, NFIB, GNS, CTNNA1, PTGFRN, PROX1, CNTNAP3, PHACTR2, CTNND1, RNF152, NALCN, NXN, RP11-179D22.1, PLSCR4, RPL12P24, CTNNB1, TNFRSF11A, HEY1, TSPAN9, LAMB2,
SNRPBP1, RBM17P2, CARD10, TXNDC5, THSD1, RP11-861L17.2, STON2, ARHGAP29, FSCN1, CYP26C1, RP11-299L17.1, SULT1C4, PTPRE, IL6ST, ATP5PDP3, ARRB1, EFNA5, MPDZ, RGS3, TMEFF1, JAG1, RP11-21G15.1, NRP2, THSD7A, CLEC14A,
FBXO39, ID1, BMP6, DLL4, DPY19L1, RP11-331F4.4, NID1, ANO2, LRP5, SEMA3A, KCTD12, PCDHGB4, RP11-43P8.2, KIF26A, LRRC1, ZFYVE9, CYP51A1P3, FKBP9, TM4SF1, CRK, NOX4, FGD5, RP11-1060J15.5, GPR161, FLRT2,
FZD6, CDH13, RP11-162P23.2, ARL4A, RP11-419L20.2, PPM1F, APP, GXYLT1P3, PARD6G, CNTNAP3B, PTPN14, TRPC6, ALDH1A1, CNN3, SASH1, GJD3, RPS6KA2, GJC2, FAT4, LAYN, FAM174B, SNCA, BTBD3, MYZAP, USP13,
MRC1, ARMCX1, SCN5A, MYCT1, MYO1C, PRXL2A, TSPAN5, YY1P1, JCAD, KALRN, KANK3, HIC1, WFS1, CCDC71L, PDE2A, RP11-390P2.2, CADPS2, SLURP1, RAB43P1, PECAM1, SSTR5, NDRG4, KLHL3, ZNF697, THEM6,
SOCS6, AKR1E2, NALF1, KDR, CYFIP1, BX842568.4, PXDN, GCNT2P1, BCL6B, CLDN5, NYAP1, P4HA3, TMEM204, ELAPOR2, FLNC, ARHGEF17, AC008264.4, EFNB2, RP11-745A24.1, ANGPT2, CDH5, PGAP4, LAMC1, WWTR1, C2CD4C,
PLA2R1, SMYD2, FAM171B, FAM171A2, TM4SF18, CAVIN1, HSPD1P16, QRICH2, MID1, VSIG10, PAFAH1B2, PDE8A, MYLK2, ART4, HERC2P3, SCARF1, DCHS1, CTD-2372A4.1, CFAP58, B3GLCT, AC112198.1, RP5-972B16.2, KIF1C, CAVIN2, SEC23A,
RNF133, UACA, AKAP12, CABLES1, ITGA2, STOX2, BMX, ABCG2, SMAD9, MEGF6, TMX2P1, CTC-470E21.1, SLC35E4, RP11-382A20.3, CDKN1C, RPL17P17, NCKAP1, LIMS1, PPEF2, BCAT1, TBC1D8, ID3, CRIM1, AC104650.1, RP11-356I18.1,
RP11-731D1.3, PREX2, BACE2, MID2, ATP9A, CGNL1, TMOD2, ARHGEF12, LRP6, ANKRD50, SMTN, PTTG1IP, CARD6, HSPG2, BLZF2P, SPNS2, PLS3, FLNB, CHST7, RP11-86K22.1, RHOBTB1, ARAP3, SPTAN1, CCDC149, ARVCF,
RP11-426K3.1, SEPTIN10, NID2, MEX3D, CDC42EP5, RP11-386M24.5, DOCK6, PURG, TANC1, MAGI1, RNF148, SLC9D1, CTTN, STARD8, S100A16, AC018696.1, CTB-159G17.4, C6orf141, AC013286.1, DDI1, RBMS2, RNF217, RASSF10, NRARP, NDUFAF4P3
